# Med (Medea) (part 1 of 2)

Organism: Drosophila melanogaster
Source: GTRD 18.06
Method: at least one ChIP-seq meta-cluster of the factor in the promoter, -1000 to +100 bp from the transcription start site

Bound genes (4837):
asRNA:CR43730, Scsalpha1, CG6656, eas, CG13671, sqz, CG42238, Tsr1, wun2, CG33695, CG9663, shop, Tollo, Zip48C, vnc, Gs1, mir-308, CG2887, CG3655, CG12713, snoRNA:229, Lrch, ND-B22, EMC2B, Fkbp39,
CG33229, tub, path, Rpt1, Sap-r, CycE, CG10527, caps, Vps33B, toy, SdhB, CG34370, CG17129, mRpL48, H15, CG5835, Rs1, FBgn0086081, sta, CG13751, CG5068, CG11686, betaTub56D, FBgn0086031, neb,
Itgbn, bbx, SLIRP1, mid, Drsl6, Keap1, CG11089, asRNA:CR45999, ND-B8, Sirt1, Pdhb, Src64B, Trmt112, X11L, trbd, Gdh, phu, lncRNA:CR44904, CG10804, Spn28Db, CG7386, CG32263, muskelin, Grip71, Gpat4,
dlt, CG44838, Dph1, lncRNA:CR45755, Ing3, CG10628, Taf8, CG9577, Top2, RhoGAP93B, Sting, Amun, CG4424, Nrx-IV, CG11791, tRNA:Trp-CCA-2-4, CG13392, CG8036, Neos, FBgn0263755, Uck, CG13850, wit, park, pnt,
lush, Sqor, Dpp10, jb, Coop, CG32069, CG4041, aux, CG6550, CG32369, FBgn0025687, p47, bab2, l(2)34Fd, REPTOR, Pfas, CG46309, RhoBTB, Ets96B, CG17726, ema, Mad, Asciz, CG7453, RpS30,
nebu, deltaCOP, CG6479, eIF3f1, btd, olf413, Nf-YA, Uhg2, vig2, snoRNA:Me28S-A774a, fz3, CG8159, lncRNA:CR44034, Trf4-1, glo, CG17271, cnn, Flo2, CG5946, dbr, krz, Oatp33Eb, lark, raskol, CG1635,
Cph, Mtch, CG31075, CDK2AP1, sqh, CG10395, Cyp6a9, Cpes, Adk2, IntS6, cta, rost, CG12391, NimC4, asRNA:CR45623, CycA, Mst36Fa, Dfd, Gmppa, Klc, CR42875, Cad87A, Msr-110, MED10, CG31145,
form3, PIG-C, CG12241, Gyf, fru, lncRNA:CR44441, ND-42, Dus2, pre-mod(mdg4)-AE, mms4, Fas3, Glyp, vg, RASSF8, Spn88Eb, CG3358, rhea, mthl1, alpha-Man-Ia, Prx5, CG3407, RpL22, CG13014, alpha-Est10, CG4338,
CG2747, CG33228, CG6231, CG14641, Set8, ttk, ERp60, Adar, Idh3b, eIF5, lqf, pre-mod(mdg4)-C, wde, swm, Socs16D, Atet, lncRNA:CR43493, Rm62, cpo, bi, Srp14, gol, CG4239, Gapdh2, SecS,
lncRNA:CR42719, yem, lncRNA:CR44281, cerv, tRNA:Leu-CAA-2-3, Dhps, bdg, oaf, Kap-alpha3, CG13609, Prosap, CG2321, Abp1, Ype, Arf1, mip120, CG32066, pippin, Prosbeta7, Zip99C, UQCR-14, CG10467, Lamtor3, lost, CG7881,
tty, Mob4, Tbh, CG10674, LRP1, CG34183, sei, CG3662, CR43361, Prosalpha6, HERC2, CG10445, CG8483, UQCR-Q, CG10602, vib, MagR, CG31365, CG5707, Agpat3, lncRNA:CR45668, usp, chrb, tRNA:His-GTG-1-3, Not1,
Sgt1, CG10431, Hexo2, FBgn0259234, Mat1, tRNA:iMet-CAT-1-4, ATP8A, glec, CG8441, Rtel1, DppIII, Rab30, Abcd3, Smn, Calr, Sur-8, Cipc, dgt3, Rtnl1, lobo, scrib, Ciao1, Naa30A, Elp1, TAF1B,
CG33474, beta4GalNAcTB, lncRNA:CR44092, eIF3c, Rab39, Dhdds, CG1943, Sec63, Cals, Tango14, sced, CG9896, lute, snoRNA:Psi18S-920, Pop1, IFT52, alpha-Man-IIb, CG17065, Vha14-1, Gbeta76C, Sirt2, CG8281, CG10947, nsl1, fz,
milt, hemo, CG3792, Samuel, CG14502, PDCD-5, CG33932, CG14762, gb, LBR, Uch-L5, mthl14, CG11779, NK7.1, Rab27, CycB, mub, cnc, su(Hw), Sfxn2, Hen1, NKAIN, CG32679, gw, Alg-2,
Tim23, heix, CG10011, Hml, CG18128, Su(Tpl), ebd1, CG32573, PH4alphaEFB, SpdS, l(1)G0196, Dlip3, sls, CG7457, CASK, Unr, LeuRS-m, mgl, promL, CG42663, CG31743, CG31855, klu, FBgn0036998, CG3803,
CG10038, exu, lncRNA:CR43242, ss, crq, CG7744, wuho, Sse, CG11699, fliI, Gnpat, RnpS1, CG7849, CG5003, fax, CG7943, ReepA, Ccm3, Pld3, FBgn0031821, tx, Abl, RpL19, Doc3, brun,
CG32022, dally, E(var)3-9, CG9331, Tbcd, Ho, CG2865, rst, dx, Atg18a, mir-3643, CG42496, Kah, PICK1, CG14220, CG4101, gammaTub23C, M7BP, rdgB, FBgn0037645, Shmt, CG2926, Syp, CG2246, Lsd-2,
asRNA:CR44368, CG34164, Mtpbeta, Nsf2, CG7806, Arf4, rod, slmb, otp, SuUR, Syx1A, VhaM9.7-c, Snp, eIF1A, Usp15-31, by, CG42637, sgg, Stat92E, CG3226, CG2258, ntc, cpa, fra, Pgant6,
Ptp10D, CG3308, asRNA:CR46263, Prestin, sno, tRNA:Ile-AAT-1-4, cyr, Dhit, CG10962, CG30289, CG13994, tRNA:Gly-GCC-1-13, crok, CG7518, CG6674, ear, CG13937, me31B, Pgi, Apc, simj, P5cr-2, CG12321, CG7668, CG7974,
ubl, put, tRNA:Trp-CCA-2-6, norpA, Rubicon, MED15, mir-995, hppy, Treh, mir-305, Nup44A, CG17681, Sodh2, Sbds, Nup93-2, CG45087, BEAF-32, CG13690, Hel89B, stv, CG14671, ArfGAP3, FBgn0051713, tRNA:Leu-CAA-2-1, CG30389,
lilli, RnrS, Rbfox1, CG42673, CG8132, prage, abd-A, CG34290, sicily, Mec2, lncRNA:CR44149, Coprox, Khc, Rpn6, esc, Axud1, CG42324, PAN3, Rpn2, CG15514, Rlb1, Ubc2, CG5273, CanB2, Ipk2,
Mtmr6, CG11975, lncRNA:CR43611, Lipt2, CG8578, Gnmt, Tbc1d22, pre-mod(mdg4)-K, Dpm2, CG12730, Adck1, crim, CG10435, mir-318, qm, eEF1gamma, sra, CG14244, Mvd, CG6195, rdx, CG10055, Strica, smo, rg,
CG8001, Rpt3, Nepl4, CG44325, CG7900, rumi, tRNA:Ala-AGC-2-8, Smg5, Hsp110, Doa, CG42674, LSm7, eIF4A, msn, Alg13, Set2, lncRNA:CR45478, c12.2, mRpS2, mahj, bin3, pre-mod(mdg4)-AB, rtv, pico, SmD3,
lncRNA:CR44016, snoRNA:Me28S-A774b, lin-28, Adf1, tzn, zpg, Sec8, mib1, l(2)37Bb, CG9166, lncRNA:Hsromega, Bcat, Tmem131, ptc, Dpm3, CG45101, AP-2sigma, RIOK2, JMJD6, RecQ5, fry, CG33155, CG8490, aru, CG10465,
AdipoR, CG32161, snoRNA:Me18S-G1620, CG33332, CG1575, Brf, CG1116, CG32276, hth, CG3505, CG6040, CG2116, PIG-K, Nup37, Syx7, pre-mod(mdg4)-AD, CG31038, car, CG43295, CtsB, CG3168, hts, Ube3a, CG33981, p120ctn,
sol, spoon, opa, CG13970, eco, Pi3K92E, CG5235, hdly, CG8939, CG5001, CG13868, dgrn, Nopp140, Mpp6, CG8908, idc, snoRNA:Psi28S-1175a, Nf-YC, CG2611, melt, SF2, Tl, PolH, CG2201, CG42371,
CG7720, Helz, Rpp20, CG44286, lawc, Ir60e, fws, CG14982, CG16972, mRpL4, rho, dnr1, CG31279, Acyp2, kuk, Gorab, pasi2, Tsp42Er, HPS4, NaPi-III, Tsp3A, ct, noc, Nt5c, CG7394,
Lasp, pyx, snoRNA:Me28S-G3255a, Krn, LanB2, snoRNA:Me28S-A2113, Ric, emc, CG5098, JIL-1, Cyt-c-p, Eaf, CG11180, CG4440, zf30C, CG14968, Rfx, Mocs2B, MsrA, CG17110, Epg5, l(3)72Dn, CG3165, CG2765, Dgp-1,
CG8026, CG6602, CG14450, srp, Spf30, Ripalpha, Grasp65, caly, Spred, CG32856, Trf, lmgA, beat-IIIc, Acsf2, Drak, retn, CtsF, CG2921, CG31729, CG31705, Polr2M, foxo, GatB, bmm, Mvk,
Dmtn, Ir48c, Pi3K68D, CG42268, Pax, kay, Sfxn1-3, CG33017, CG9436, Ifrd1, Paics, CG3277, mTor, CG10631, CG30379, Spn55B, Setx, phtf, Wnt6, Wsck, Npc2a, Bro, CR45716, CG8547, asRNA:CR45891,
be, CG42245, CG13085, ATPsynE, asRNA:CR43933, Prp3, Taf9, Arl5, sty, dbo, Ugt316A1, wrd, eEF1delta, Dif, Rrp6, Pgant1, CG7920, atl, CycC, INPP5E, sd, amn, papi, Orct, CG13560,
ben, lncRNA:CR43650, Cortactin, Prosbeta1, Pex16, Mic26-27, Desat1, CG8112, snRNA:U1:21D, CG12541, CG46339, Mnt, Bin1, Spt7, CG7747, Tnpo, noi, CG34140, mldr, mRpS11, CG43210, CG5196, Act5C, CG42455, Rrp42,
CG32176, lncRNA:CR42862, snoRNA:Me28S-G3081a, HDAC6, cn, MTF-1, CG7600, Sf3b1, spri, bbc, CG13484, Snx27, CG3735, CG15097, Jupiter, Ythdf, Pfrx, CG4615, Taf4, Nup153, pre-mod(mdg4)-H, ham, mdy, CG11927, dmGlut,
Rhau, HGTX, conv, CR43727, mus312, CG10859, Reps, Moe, solo, prod, CG34133, EMC6, CG3223, CG1965, snoRNA:U49:66Da, dup, SCCRO, CG6959, beat-IIa, pins, CG6785, mRpL38, lncRNA:CR44727, CG14312, CG6333,
asRNA:CR43469, wupA, Axn, Nmnat, tRNA:Ile-AAT-1-3, porin, Nufip, lncRNA:CR44619, GLaz, lili, CG43345, CG10561, CG15141, CG11714, ocm, CG8372, garz, CG8788, FBgn0001974, REG, CG33635, FBgn0262511, CG30010, CG7220, CG31368,
CG8004, CG14646, CG3032, CG32473, Tif-IA, kri, Df31, lncRNA:CR45530, Ubc4, CG7655, Tasp1, Or67b, Setd3, CG2875, oc, myo, Rme-8, lncRNA:CR44365, Usp32, sev, mts, Bulli, CG8043, SelG, Cyp40,
Pgk, Aps, Nadsyn, lig, lncRNA:CR33987, CG31710, GlnRS, Polr2A, klg, CG7601, CG11122, CycB3, lncRNA:CR44867, Rok, CG5455, CG45064, CG13380, stan, spn-B, ATP6AP2, CG33722, Fkbp59, sog, lncRNA:CR44489, ana2,
MESR6, CG6726, cert, CG43293, exd, CHKov1, Sry-delta, CG15098, Ptp61F, Ace, CG12560, sesB, CG34355, Vta1, Pep, mRpL11, Tmtc3, CG7101, schlank, snoRNA:U14:30Ea, subdued, Gpdh1, Elp6, EndoGI, Nct,
cindr, pes, Rnp4F, Naa20A, Mfe2, jim, FAM21, polo, Boot, Alp1, mirr, Mkp, CaMKII, RpL4, ArgRS, LTV1, Lectin-galC1, trbl, CG7255, pyr, CG3626, Nap1, CG42381, sbm, MFS10,
kune, Eip75B, Csl4, Hs2st, D19B, tej, Cyp6a2, Aldh7A1, Tailor, e(r), POLDIP2, CG2790, Rbf2, alc, Crtc, ena, NUCB1, grk, Mks1, RalGPS, D19A, lncRNA:CR32582, CG6191, CG12643, nudC,
Vinc, Xe7, Mtap, Cyp6a23, SH3PX1, mir-4985, Atg18b, THADA, nub, salr, G9a, CG14210, Hs3st-A, Mnr, CG9662, Spn42Dc, Bdbt, Membrin, CG14053, Ccdc85, mRpL50, CG6664, Rab8, mrn, lncRNA:CR45217,
CG41099, EloB, Hmt4-20, Nup205, Eip74EF, Dp, jvl, CG42258, Ufl1, GlcAT-S, VhaM9.7-b, Ccz1, asRNA:CR44892, strat, Snoo, CG5445, lncRNA:iab8, Unc-115a, Set, Nxf3, Blos3, CG10949, Karybeta3, sdk, mod,
snoRNA:Psi28S-2562, CG2852, CG9641, Bet3, SMC1, sktl, Cdep, grp, bcn92, GstS1, ArgRS-m, ssh, stau, AGO1, PGRP-LE, CG5500, lncRNA:CR44222, ctrip, yrt, Mcr, vn, CG2991, lncRNA:CR44444, mxc, Tpi,
CG1074, Ino80, osi, CG14104, CG7099, RtGEF, CG31886, pds5, tud, CG11360, Adgf-A, RpLP0, fipi, CG6685, CG14645, lncRNA:CR46336, chas, lncRNA:CR45251, CG4098, CG17977, unc-119, Prps, velo, Rrp5, RpS15Aa,
GstT4, sip2, CG5704, CG3919, sba, TH1, Synd, betaTub97EF, tRNA:His-GTG-1-2, snoRNA:Or-aca5, Dis3, gem, ens, yps, Ucp4A, out, CG9147, nxf2, snoRNA:Psi18S-176, CG7737, CG9328, Remo, Spn42Da, gro, Golgin97,
Hcf, CG6023, Nuak, tRNA:Arg-ACG-1-4, CCKLR-17D3, CG12194, Sf3a1, Maf1, mRpL35, PolA2, Rop, CG45085, Pus1, Capr, sens-2, CG34126, comm2, alph, lncRNA:CR46085, Caf1-55, CG5676, CG13775, CG32221, CG17249, mor,
Prtl99C, akirin, prel, SrpRalpha, NaCP60E, CG43739, RpS2, lncRNA:CR45639, CG11362, Cdk2, Nemp, Hmu, Grip, Pex3, PDZ-GEF, Atg6, Chrac-14, CG7110, CG9981, ITP, snRNA:U4:39B, Mo25, RpL29, NFAT, CG42379,
CG11523, Jheh1, RpL5, lncRNA:CR45354, mRpS30, Arms, CNBP, udd, Arp3, Moca-cyp, axo, RpL3, CG11076, CG13384, wda, Lcp9, Buffy, JMJD7, E(Pc), snoRNA:Psi18S-301, Dh31-R, RYBP, sfl, Rpn3, jar,
Sptr, Son, Dek, lncRNA:CR43837, aralar1, Hsp23, elm, Fbxo42, Myo61F, Ephrin, GV1, CG6788, twi, org-1, CG8414, CG46321, lncRNA:CR44206, CG5708, alphaTub84B, CG43346, VhaPPA1-1, tou, CG8176, CG6073, CG13603,
Mnn1, CG7148, yin, mir-4981, Cyp6v1, CG7430, Spc25, Exo84, raw, L2HGDH, Csp, CG7685, crp, CG33170, E(spl)m3-HLH, Sps1, bnl, CG11474, FBgn0036999, Dus3, Pdcd4, Ppt2, GstD3, His3:CG33866, FucT6,
Not3, Mer, alpha-Est1, CG30096, CG31522, Vps39, COX7AL2, rept, CG7632, Evi5, Cip4, Pi4KIIIalpha, CG5554, snoRNA:Psi28S-2949, AIMP1, fzr, scaRNA:MeU5-C46, bigmax, CG8841, Vps8, Dlic, IKKepsilon, Lon, tRNA:Lys-CTT-1-5, CG10700,
sns, tun, CG31789, PIG-F, Polr2J, fs(1)Yb, Vsx1, Argp, rdgBbeta, lncRNA:CR45054, lncRNA:CR45650, RpL8, CG8320, CG8051, fs(2)ltoPP43, vri, Nup98-96, Dhc36C, SdhC, Ide, Ndfip, mats, CG18659, NTPase, snoRNA:Me28S-G3253,
RyR, Pgm1, CG9921, Phf7, CG15117, CR15345, eIF4E1, sky, rho-7, CG14441, Vha26, tRNA:Tyr-GTA-1-8, Spt-I, Leash, lncRNA:CR32027, sina, CG34417, GluProRS, Uba4, CG7168, CG1542, Lnpk, Cpsf100, Aptx, rut,
FBgn0038341, S6k, snoRNA:Or-CD11b, CG14610, Trl, lncRNA:CR45609, Neb-cGP, alpha-Est9, Drp1, CCT2, mRpS22, chif, osp, mRpS10, mEFTs, tRNA:Ser-TGA-1-1, P5cr, CG3638, Rh5, CG12848, HemK1, mir-4980, HUWE1, pths, FBgn0026370,
Alp12, Psc, Ttd14, CG7326, Fib, zld, CG4806, Glut4EF, CG32452, lncRNA:CR45678, Idgf2, E23, GC1, squ, Clbn, Cap-G, CG3587, PIG-T, CG1910, CG31141, P58IPK, CG30349, Tab2, RpL18A, Tom7,
CG1637, RpL12, CG9801, CG13585, CG10863, Galk, Cyp9c1, CR33222, CG5541, ncm, CG5254, lncRNA:CR45444, CG4611, CG8188, FBgn0086047, CG30091, CG5335, lncRNA:CR45962, CG9902, CG9915, Cul1, Ctl2, lncRNA:CR43126, Sox14, CG31021,
Pak, CenG1A, NitFhit, Atg13, ex, CG42613, CG4854, Rchy1, Rilpl, stwl, Spec2, Nepl19, Uba5, RhoGAP71E, CG3386, Sec61alpha, MnM, CG7275, BBIP1, CLIP-190, Bem46, Oat, CG8419, ACOX1, snoRNA:2R:9445205,
CG2993, Hs6st, CG30156, RanBP3, eIF2alpha, CG2694, pre-mod(mdg4)-G, NetB, Uhg3, CG6126, CAP, MFS18, CG14352, Usp2, CG10555, CG42360, g, Nipped-B, heca, lncRNA:CR45471, CG3594, rictor, M6, ras, CG5535,
Ncc69, a, MED21, pre-mod(mdg4)-I, kibra, Hmgcr, Tim17b1, tei, HmgZ, CG10336, CG17292, Usp5, CG8067, Kap3, pcs, CG6299, Slc45-1, asRNA:CR44982, kst, Brca2, CG11151, CG33792, DIP2, kis, Meltrin,
Acadvl, wrm1, CG1582, Mt2, frtz, Rip11, poe, aos, CG4598, HP5, fs(1)h, Sik3, Mon1, TrpRS, lncRNA:CR45187, Ras64B, Pop2, Cyt-b5-r, lncRNA:CR15061, mRpS14, CG16779, CG17778, hng2, Ptpmeg2, RhoGAP19D,
ReepB, Ufsp1, p38b, Bdp1, ND-B14.5A, Snx21, SCCRO4, Fatp1, mri, Hrb87F, l(2)k10201, Coa8, CG2656, CG5886, tin, CG17834, CG1142, CG14562, cu, Manf, Mms19, CG7460, CG13204, Atx2, Sec24CD,
Best1, RpS6, bru2, ec, Trx2, CG40228, Nt5a, Vha68-1, Bx42, Pif1, Naa80, lncRNA:marge, lncRNA:CR46257, Stlk, ps, mal, CG30089, CG5934, Usp16-45, capt, lncRNA:CR44868, vlc, TP53INP, Atf6, CG42568,
Rsbp15, Pex1, pre-mod(mdg4)-L, CG32638, CG17928, sea, fbp, epsilonCOP, CG3588, Drat, PIG-Q, mam, Nacalpha, tRNA:Ile-AAT-1-6, CG8312, Phb2, CG9849, CG6325, wg, lncRNA:CR44522, Nasp, l(3)05822, Naglu, CG7692, eIF5B,
Mocs2A, pAbp, CG3961, Ldh, bon, CG13004, orb, Tusp, tRNA:Trp-CCA-2-2, Diedel, CG33298, crc, Eglp4, Tpst, mir-282, mfas, Rack1, CG12576, lncRNA:CR42646, Cftr, Fhos, Galphai, app, alt, RagC-D,
hh, ken, NHP2, snoRNA:Psi18S-1347a, lncRNA:CR33218, CG10543, inv, CG13192, Vrp1, CG14100, Cks30A, CG2924, miple2, pav, Gbs-70E, Hasp, MCTS1, CG14710, lncRNA:CR43399, par-1, r-l, Pp1alpha-96A, Gadd45, Nadk2, SkpA,
CG1662, apolpp, pkaap, wake, CG9416, asRNA:CR44114, kn, ck, CG6847, GCS2alpha, cbt, ph-d, asRNA:CR44382, TrxT, CG32017, slv, CG13887, fl(2)d, Rpe, shrb, Trxr1, Ten-a, nrv1, Pdp, CrebB,
Wnt5, CR44079, RpL38, EcR, CG10581, Fis1, nemy, AMPKalpha, Tim17b, CG3163, sax, eIF3h, LPCAT, Alas, Eip78C, rdgC, CG10413, Rpt5, CG12698, Targ3, PRL-1, CG8668, puml, Polr3H, sloth1,
Idi, plx, CG42260, CG8010, Smyd4-4, Etfb, CG7656, Dys, snoRNA:Me28S-C2645c, CG14882, Trm7-32, Rbsn-5, CG15822, Cap-H2, CG31122, CG14434, l(2)k09022, CG2930, CG6418, HPS1, cic, asRNA:CR44031, Gint3, par-6, Atg9,
lncRNA:CR44526, CG3253, flw, CHMP2B, CG2685, RpS28a, Sgsh, pasi1, snoRNA:Me28S-G980, Nelf-E, Scamp, mab-21, Hr3, alpha-Man-Ib, nxf4, mRpL51, CG1572, pdgy, CG14545, lncRNA:CR31840, unc-5, RpL37A, CG46315, Gdap2, Meics,
Tmem18, FBgn0264816, mir-2496, boca, SNF4Agamma, CG13933, CG44569, CG9044, Adss, CG14965, chb, Sras, snoRNA:Me28S-A3407a, CG11367, Atg5, asRNA:CR45908, Liprin-beta, Serinc, bif, CG4080, mbl, CG5160, gbb, mud, ph-p,
CG33995, fng, CG6424, CG7966, FER, Cdc50, Zip102B, Ogg1, CG31041, Su(H), Ythdc1, kermit, B4, primo-1, asRNA:CR46082, RasGAP1, Ptp4E, Naxe, CG2211, CG5888, ced-6, Nost, CG46311, Ip259, fab1,
CG1636, RpS26, nuf, Rrp1, Btk, Ziz, 14-3-3epsilon, Z600, mtSSB, Plp, kirre, Eno, lbm, TM9SF3, scat, Jasper, drongo, Kr-h1, AQP, upd3, mei-41, spdi, Droj2, CG15611, tai,
RNASEK, bc10, tinc, DIP1, CG4860, Rab7, Dhpr, wb, snoRNA:Me18S-C1831, CG6006, ThrRS, rho-6, Prosbeta5, lncRNA:CR44717, HBS1, RpS5a, CG4829, wts, msl-2, Gmap, Cdk7, Taf6, Klp98A, CG33095, CG31125,
lncRNA:CR44762, Exn, Psf3, Pef, CG15771, mRpL32, AstA-R1, CG14464, asRNA:CR43723, lncRNA:CR45183, PIG-U, CG10417, CG10237, CG42319, Lrr47, snoRNA:U49:66Db, Ntf-2, snoRNA:Me28S-A1666a, pre-mod(mdg4)-E, PolA1, Upf2, shep, CG11309, His3.3B, Tfb1,
GstO3, Sec61beta, oys, Fem-1, RhoGAP54D, mir-303, Pof, gpp, PIG-Z, Rdh1, lncRNA:CR44938, FBgn0021818, Slip1, mthl15, Baldspot, Btnd, Mef2, CG9356, Fs, mir-4949, Tep2, CG8677, lncRNA:CR45221, wapl, Dref,
mim, tRNA:Phe-GAA-1-5, pie, mthl5, mRpL34, CG13334, Roc1a, CG33465, galectin, CG6961, CG3788, eIF3l, CG1146, cni, armi, insc, eEF2, Ras85D, CG15237, Prp16, lncRNA:CR43963, fwd, CG33116, abs, CG6659,
lncRNA:CR44810, Mmp2, lncRNA:CR44895, ND-AGGG, Wnk, bgm, mRpL21, CG14995, Mrm2, CG1307, RpL36A, FBgn0030294, PCB, Cont, FBgn0035707, Tango10, BCL7-like, SA2, ZnT41F, CG32409, Caper, elgi, ko, Fas2, asRNA:CR44962,
ACC, kmr, Rho1, pll, CG2909, sqd, CG14696, mRpL1, CG5131, spir, H, CG31637, Not11, Dad, retm, Ssl1, Ahcy, mRpL23, CG9135, Rab1, CG18547, FBgn0033075, mir-986, CheB42c, Pex11c,
CG13893, CG14411, numb, rush, Hrb98DE, lncRNA:CR43704, mir-34, CG8435, CG8032, CG32814, lin-52, Non1, RAF2, CG12974, GstE2, mEFTu1, FBgn0266452, Vav, l(1)G0469, CG5805, pre-mod(mdg4)-V, Ns1, CG5674, Wee1, trc,
CG7841, l(2)gd1, mir-966, Dci, CG11247, lncRNA:CR43431, l(1)10Bb, Rgl, Sesn, CG9626, Lmpt, CG10731, timeout, CG32512, CG8209, CG33523, baf, CG14408, nod, CG4593, slim, Tbc1d15-17, FBgn0285962, RpL23, cuff,
CG3281, Dll, snoRNA:Psi28S-1153, CG9643, CG7272, Srrm1, CG15390, Fbw5, CG40045, Acbp1, CG2003, shtd, lncRNA:CR44712, pre-mod(mdg4)-Z, Dic1, CG11030, CG12237, lncRNA:CR44805, CkIIbeta, PGRP-LA, dome, snoRNA:Psi28S-2648, RpS14a, jigr1, Atg8a,
Tis11, Tsp42Ed, wrm2, Pglym78, tRNA:Arg-ACG-1-1, Karl, lncRNA:flam, B52, CG3909, lncRNA:CR45433, CG17746, Taf1, RpL15, CG7789, Top1, CG5902, Trc8, lncRNA:CR43857, CG8314, Ak2, bun, Msp300, pain, Hr78, IleRS,
CkIIalpha, S6KL, Rala, Magi, Mcm5, Hex-A, Adgf-A2, larp, kcc, CG1620, hwt, ver, CG12213, lncRNA:CR43459, COX6B, Top3beta, ScpX, CG10738, lncRNA:CR44999, Cka, Efr, CG8230, RpLP1, Spps, Rcc1,
goe, Patronin, nudE, Pits, spn-A, mir-982, l(2)dtl, CG32547, net, Ptpa, Tsp26A, eyg, tamo, His2Av, Pino, Fancm, Men, CG45218, siz, CG7369, disco-r, Atg17, ND-B18, CG11170, Jheh2,
Sgt, Usp1, FBgn0259700, gukh, Irbp18, Mpcp2, Chchd3, Prosalpha4, eIF2A, Spp, Aef1, MED20, ey, smid, Tdrd3, CG17328, Rcd-1, AP-1gamma, CG17486, twz, MED7, TTLL12, MtnA, lncRNA:CR45638, Charon,
SLC5A11, superdeath, Khc-73, CG1486, CG6276, FBgn0261381, Stim, CG15891, ci, rdog, SAK, cg, RpL28, cher, wnd, CHES-1-like, ova, asRNA:CR45479, CG42699, Sbf, CG43367, fu, VhaAC39-1, puf, Echs1,
Asator, chinmo, CG34308, CG5359, pr, Gbeta13F, CG42724, CG15386, CG6310, EMC5, CG5793, GCS2beta, YME1L, CG32428, puc, CG31998, CG12236, Gen, CSN4, CCHa1-R, aurA, CG1792, salm, Cyp4e2, Rev1,
E(spl)mbeta-HLH, CG1316, Mekk1, Art3, ppk29, Atat, asRNA:CR46093, Caf1-180, aus, asrij, Eip63E, Hat1, FBgn0259979, SLIRP2, Gli, CG8635, lncRNA:CR44655, CG15561, WASp, CG10347, Ntf-2r, lncRNA:CR44784, FBgn0022772, betaCOP, ewg,
PolQ, CG34056, CG8468, Atox1, ND-24, CG33493, Apt1, Cerk, MFS3, Dyro, Sec20, Lipt1, oxt, Rrp40, Nop56, Atf3, brat, CG9674, CG30373, RpS4, TfIIEalpha, RpL35A, CG42709, eIF3b, CG11267,
snoRNA:Me28S-U2134b, Smyd5, CG18766, Dyrk2, Paf-AHalpha, CG6415, mew, Snx3, CG1529, CG8249, bsd, MCU, dpr14, Sptz, UQCR-11, Akr1B, Tig, mei-P22, Ran, woc, stet, CG7071, Nup154, drm, Rcd2,
Larp7, CG3500, ATPsynO, dgo, CG8516, Vml, tRNA:Ser-TGA-2-1, CG42808, CG43341, mir-3645, CG3085, Dora, CG5421, Lrrk, mthl3, klar, Tsp42Eg, CG32100, Hydr1, Mul1, Idh, scra, Tcs5, Vha16-1, asRNA:CR45108,
CG9727, stck, Ac13E, didum, lncRNA:CR46258, nmd, EMC7, Prx3, mio, asRNA:CR44169, mnd, Zfrp8, HemK2, cue, Drgx, Gp210, agt, Gga, Su(dx), rux, CCT8, CG31650, nclb, Nt5b, Ak3,
CG40472, Alg9, GILT2, CG17068, Mpc1, FBgn0029899, Dsp1, TfIIB, Gclm, CG31510, mbt, CG7044, Vps11, CG5149, Coq3, CG9743, CG8298, Unc50, CG11597, MFS17, Fit1, lncRNA:CR44842, Nop17l, CG1812, NC2alpha,
dia, Sys1, FBgn0033465, dao, bic, Gdi, snoRNA:Me28S-U2134a, lncRNA:CR44499, ast, CG43736, C3G, CG13917, mrva, CG8187, Vps4, Nadk1a, Cyp310a1, LpR2, CG13807, CG31457, CG1309, lncRNA:CR44440, CG3198, Shrm, FBgn0025683,
xit, CG2698, Uba2, l(2)k09913, Srrm234, CG2701, Ets97D, asRNA:CR44996, sima, asRNA:CR44375, anox, CG15365, MTA1-like, drl, Sugb, eIF3d1, CG12744, gish, AGBE, CG14339, chn, asRNA:CR46070, Agpat2, CG10026, cib,
Sap130, CG3107, dmpd, CG12016, RpS21, Arc1, CG12935, wech, Gprk2, RpS11, Polr2F, Fibp, cv-c, CG7379, CG42327, CG14657, Sin3A, CG6420, Cadps, Gr63a, CG31381, Nup58, CG8915, Hsp27, CG3776,
mrj, RpL35, pre-mod(mdg4)-U, CG10433, CG5885, snRNA:U6:96Ac, lncRNA:CR44392, CG9776, CG30122, BORCS7, CG7970, Lim1, scny, RpS17, chk, snoRNA:Psi28S-1232, vkg, UbcE2M, jing, trsn, tRNA:Ile-AAT-1-5, Dyrk3, mip40, ND-13B, Galphaq
